Disease: intellectual developmental disorder, autosomal dominant 39
Species: Homo sapiens
Database: GenCC gene-disease validity submissions
Identifier: MONDO:0014678

Genes (1):
- MYT1L (myelin transcription factor 1 like): strong (autosomal dominant, Ambry Genetics); strong (autosomal dominant, Genomics England PanelApp); strong (autosomal dominant, Labcorp Genetics (formerly Invitae)) PMID:25232846 PMID:27824329; definitive (autosomal dominant, G2P) PMID:28859103 PMID:30796847; 1 more
